Organism: Homo sapiens
Source: Enrichr library Jensen TISSUES
Set type: genes or proteins expressed in a tissue or cell type
Resource: http://tissues.jensenlab.org/

Genes (14):
ABI3, AGPS, DET1, DNAJC22, ETFA, GUSB, MATK, MT-TF, MT-TH, MZT1, NAA15, NEO1, OPN1LW, SPTSSA

Gene list: Gametophyte
